ZAFIRLUKAST
Homo sapiens, Harmonizome dataset DGIdb Drug Targets 2026

A carbamate ester that has formula C31H33N3O6S. (Chemical Entities of Biological Interest Ontology, CHEBI_10100)

Link: https://dgidb.org/results?searchType=drug&searchTerms=ZAFIRLUKAST
Set type: drug
Association: protein-drug associations by data aggregation and curation
Measurement: association by data aggregation

Genes (17):
CYSLTR1, CYSLTR2, EPHX2, CYP2C9, KAT2A, PPARG, POLB, MAPK1, USP1, CYP2C19, CYP1A2, CYP2D6, BAZ2B, GMNN, VDR, NFE2L2, AR
